GO term: enterocyte differentiation
Species: Mus musculus
Database: Gene Ontology annotations
Description: The process in which a relatively unspecialized cell acquires the specialized features of an enterocyte.
Identifier: GO:1903703
Parent terms: is a intestinal epithelial cell differentiation
Aspect: biological process
Evidence codes: IMP mutant phenotype

Genes annotated directly (1):
- Mamdc4 (MAM domain containing 4): acts upstream of or within, IMP (occurs in small intestine) PMID:29322087
